Ectromelia virus ERPV EEV phospholipase
Homo sapiens, Enrichr library Virus-Host PPI P-HIPSTer 2020

Set type: human proteins that interact, or are predicted to interact, with a virus or viral protein
Resource: http://phipster.org/

Genes (31):
VCAM1, EZR, YWHAZ, YWHAB, B2M, YWHAG, ARHGEF4, PAICS, PSMD4, EGFR, MSN, AHCY, YWHAH, APP, YWHAQ, SRC, PLD1, SACK1F, STAT3, BRCA1, ELAVL1, CSNK2A1, SIRT1, YWHAE, FN1,
BAG3, NDUFA9, GRB2, STAT1, SFN, SUMO2
